Organism: Mus musculus
Source: miEAA, miRWalk GO mature

microRNAs (1):
mmu-miR-7b-5p

microRNA set: GO0004521 endoribonuclease activity
